# positive regulation of GTPase activity

Organism: Mus musculus
Source: Gene Ontology annotations
Aspect: biological process
Evidence codes: IDA direct assay; IGI genetic interaction; IMP mutant phenotype; ISO sequence orthology; ISS sequence or structural similarity

Any process that activates or increases the activity of a GTPase.

Genes annotated directly (25):
- Arhgef19 (Rho guanine nucleotide exchange factor 19): acts upstream of or within, IGI with Grhl3 PMID:20643356
- Arhgef5 (Rho guanine nucleotide exchange factor 5): acts upstream of or within, IDA PMID:21525037
- Arhgef7 (Rho guanine nucleotide exchange factor): acts upstream of or within, IMP PMID:21828338
- Dennd1a (DENN domain containing 1A): involved in, IDA PMID:20159556
- Dennd1b (DENN domain containing 1B): involved in, IMP PMID:26774822
- Dock10 (dedicator of cytokinesis 10): involved in, IDA PMID:25851601
- Dock11 (dedicator of cytokinesis 11): involved in, IDA PMID:22494997; IDA PMID:25851601
- Dock9 (dedicator of cytokinesis 9): involved in, IDA PMID:25851601
- Grhl3 (grainyhead like transcription factor 3): acts upstream of or within, IGI with Arhgef19 PMID:20643356
- Kalrn (kalirin, RhoGEF kinase): acts upstream of or within, IMP (occurs in cerebral cortex; has input Rac1) PMID:19625617
- Mex3b (mex3 RNA binding family member B): acts upstream of or within, IGI with Rap1gap (occurs in Sertoli cell; positively regulates GTPase activity) PMID:24803656
- Myo9b (myosin IXb): acts upstream of or within, IDA PMID:17314409; IMP PMID:20566876
- Nf1 (neurofibromin 1): acts upstream of or within, IMP (positively regulates GTPase activity) PMID:11435472; IMP (positively regulates GTPase activity) PMID:8563750; ISO | involved in, ISO
- Plxnb1 (plexin B1): involved in, IMP PMID:19788569
- Prex1 (phosphatidylinositol-3,4,5-trisphosphate-dependent Rac exchange factor 1): acts upstream of or within, IGI with Vav1 (occurs in neutrophil; positively regulates GTPase activity; has input Rac1; has input Rac2) PMID:21178006
- Ralbp1 (ralA binding protein 1): involved in, IDA PMID:8570186; ISO
- Rapgef2 (Rap guanine nucleotide exchange factor (GEF) 2): involved in, IMP PMID:16272156; IMP PMID:19635461; IDA PMID:23800469; ISS; 1 more
- Rgma (repulsive guidance molecule family member A): acts upstream of or within, IDA (has input Rhoa) PMID:26651291
- Rgs14 (regulator of G-protein signaling 14): involved in, IDA PMID:10926822
- Rgs16 (regulator of G-protein signaling 16): involved in, IDA PMID:10373502; ISS; ISO
- Rtn4r (reticulon 4 receptor): involved in, IDA PMID:22923615
- Sh3bp1 (SH3-domain binding protein 1): involved in, IDA PMID:7621827; ISO
- Srgap2 (SLIT-ROBO Rho GTPase activating protein 2): involved in, IDA PMID:19737524; ISO
- Usp17le (ubiquitin specific peptidase 17-like E): involved in, ISS
- Vav1 (vav guanine nucleotide exchange factor 1): acts upstream of or within, IGI with Prex1 (positively regulates GTPase activity; has input Rac1) PMID:21178006; IGI with Prex1 (positively regulates GTPase activity; has input Rac2) PMID:21178006

Genes annotated directly: involved in, ISS; ISO (23):
Adcyap1 Als2 Arhgap11a Arhgap35 Asap3 Bcar3 Ect2 Ezh2 Net1 Ntrk1 Rack1 Rap1a Rapgef3 Rgp1 Rgs1 Rgs10 Rgs6 Rgs8 Ric1 Snx18 Snx9 Tbc1d2 Thy1

Genes annotated directly: involved in, ISO (36):
- Amph (amphiphysin)
- Arap1 (ArfGAP with RhoGAP domain, ankyrin repeat and PH domain 1)
- Bin1 (bridging integrator 1)
- Dab2ip (disabled 2 interacting protein)
- Dock8 (dedicator of cytokinesis 8)
- Evi5 (ecotropic viral integration site 5)
- Evi5l (ecotropic viral integration site 5 like)
- F2rl1 (F2R like trypsin receptor 1)
- Gnao1 (guanine nucleotide binding protein, alpha O)
- Icam1 (intercellular adhesion molecule 1)
- Itga6 (integrin alpha 6)
- Itgb1 (integrin beta 1 (fibronectin receptor beta))
- Map2k1 (mitogen-activated protein kinase kinase 1)
- Mmut (methylmalonyl-Coenzyme A mutase)
- Ndel1 (nudE neurodevelopment protein 1 like 1)
- Odam (odontogenic, ameloblast asssociated)
- Prtn3 (proteinase 3)
- Rab11fip2 (RAB11 family interacting protein 2 (class I))
- Rap1gap (Rap1 GTPase-activating protein)
- Rap1gds1 (RAP1, GTP-GDP dissociation stimulator 1)
- Rapgef1 (Rap guanine nucleotide exchange factor (GEF) 1)
- Rasgrf1 (RAS protein-specific guanine nucleotide-releasing factor 1)
- Rasgrp2 (RAS, guanyl releasing protein 2)
- Rgn (regucalcin)
- Rgs4 (regulator of G-protein signaling 4)
- Rgs7 (regulator of G protein signaling 7)
- S100a10 (S100 calcium binding protein A10 (calpactin))
- S1pr1 (sphingosine-1-phosphate receptor 1)
- Sema4d (sema domain, immunoglobulin domain (Ig), transmembrane domain (TM) and short cytoplasmic domain, (semaphorin) 4D)
- Sgsm3 (small G protein signaling modulator 3)
- Snx13 (sorting nexin 13)
- Tbc1d20 (TBC1 domain family, member 20)
- Tbc1d30 (TBC1 domain family, member 30)
- Tbc1d7 (TBC1 domain family, member 7)
- Usp6nl (USP6 N-terminal like)
- Zc3h15 (zinc finger CCCH-type containing 15)

Further genes annotated to more specific terms (29):
Abr, Akt2, Apc2, Arhgap24, Arhgap42, Arhgef16, Bcr, Ccdc125, Coro1c, Crk, Crkl, Epha2, Iqsec3, Mtss2, Nedd9, Pip5k1a, Ptk2b, Ralgapa1, Ralgapa2, Ralgapb, Rangap1, Rasgrp1, Rcc2, Rhog, Scrib,
Sipa1l1, Syde1, Tiam1, Tsc1

Identifier: GO:0043547
Synonyms: up regulation of GTPase activity; up-regulation of GTPase activity; upregulation of GTPase activity
Parent terms: is a regulation of GTPase activity; is a positive regulation of hydrolase activity
Child terms with annotated genes: activation of GTPase activity (34)
